Transcription factor: Trim27 (tripartite motif-containing 27)
Species: Mus musculus
Database: TransmiR v3, ChIP-seq

Level 1: binding at a predicted promoter (21):
mmu-mir-12197, mmu-mir-8107, mmu-mir-146b, mmu-mir-6236, mmu-mir-7065, mmu-mir-695, mmu-mir-12202, mmu-mir-6929, mmu-mir-3099, mmu-mir-3113, mmu-mir-101c, mmu-mir-12206, mmu-mir-98, mmu-mir-5104b, mmu-mir-8094, mmu-mir-5113, mmu-mir-688, mmu-mir-3057, mmu-mir-9-3, mmu-let-7f-2, mmu-mir-6975

Level 2: binding at a promoter supported by high-throughput data (56):
- mmu-let-7g
- mmu-mir-1291
- mmu-mir-130a
- mmu-mir-148b
- mmu-mir-15b
- mmu-mir-16-2
- mmu-mir-186
- mmu-mir-1893
- mmu-mir-1894
- mmu-mir-1934
- mmu-mir-1951
- mmu-mir-1982
- mmu-mir-219b
- mmu-mir-3064
- mmu-mir-3068
- mmu-mir-30c-1
- mmu-mir-30e
- mmu-mir-320
- mmu-mir-33
- mmu-mir-3473e
- mmu-mir-3572
- mmu-mir-423
- mmu-mir-5121
- mmu-mir-5125
- mmu-mir-5621
- mmu-mir-598
- mmu-mir-6345
- mmu-mir-6399
- mmu-mir-686
- mmu-mir-6902
- mmu-mir-6910
- mmu-mir-6913
- mmu-mir-6928
- mmu-mir-6947
- mmu-mir-6948
- mmu-mir-6966
- mmu-mir-6984
- mmu-mir-7017
- mmu-mir-702
- mmu-mir-7024
- mmu-mir-7027
- mmu-mir-7049
- mmu-mir-7059
- mmu-mir-7067
- mmu-mir-7069
- mmu-mir-707
- mmu-mir-7073
- mmu-mir-7082
- mmu-mir-721
- mmu-mir-7225
- mmu-mir-7237
- mmu-mir-7667
- mmu-mir-7670
- mmu-mir-8092
- mmu-mir-8093
- mmu-mir-8102
